# VEGFA in Neovascular Glaucoma

Organism: Homo sapiens
Source: Enrichr library Elsevier Pathway Collection
Set type: genes taking part in a curated pathway
Resource: http://www.transgene.ru/disease-pathways/

Genes (39):
VEGFA, JUN, SERPINF1, VAV2, CASP9, RAC1, NOS3, FOS, RAF1, MAP2K3, PLCG1, MAPK14, HIF1A, ITPR1, MAP3K11, PXN, MAP2K4, PTGS2, MAP2K1, RASGRP1, COL18A1, MAPK1, RASGRF1, PTK2, FLT4,
BAD, MAP2K2, MAPK3, MAP2K6, PDPK1, AKT1, KDR, CDC42, SRC, MYC, FLT1, HSPB1, MAP3K1, NFATC1
